Gene list: mir31
Species: Homo sapiens
Database: Harmonizome dataset GeneRIF Biological Term Annotations
Description: microRNA 31. microRNAs (miRNAs) are short (20-24 nt) non-coding RNAs that are involved in post-transcriptional regulation of gene expression in multicellular organisms by affecting both the stability and translation of mRNAs. miRNAs are transcribed by RNA polymerase II as part of capped and polyadenylated primary transcripts (pri-miRNAs) that can be either protein-coding or non-coding. The primary transcript is cleaved by the Drosha ribonuclease III enzyme to produce an approximately 70-nt stem-loop precursor miRNA (pre-miRNA), which is further cleaved by the cytoplasmic Dicer ribonuclease to generate the mature miRNA and antisense miRNA star (miRNA*) products. The mature miRNA is incorporated into a RNA-induced silencing complex (RISC), which recognizes target mRNAs through imperfect base pairing with the miRNA and most commonly results in translational inhibition or destabilization of the target mRNA. The RefSeq represents the predicted microRNA stem-loop. [provided by RefSeq, Sep 2009] (NCBI Entrez Gene Database, 407035)
Set type: biological term
Association: gene-biological term associations from literature-supported statements describing functions of genes
Measurement: association by literature curation

Genes (43):
AGT, BRAF, CCND1, CEBPB, CREG1, DICER1, DMD, EMSY, EZH2, FOXP3, HIF1A, HIF1AN, ICAM1, IL2, KSR2, LATS2, MIR125A, MIR130B, MIR155, MIR17, MIR182, MIR203A, MIR205, MIR21, MIR31,
MIR375, MIR564, MIR584, PRKCE, PTEN, RDX, RHOA, RHOBTB1, SATB2, SELE, SP7, TIAM1, TLR4, TNF, TP53, TP63, WASF3, YAP1
